# pentose phosphate pathway - oxidative phase

Organism: Homo sapiens
Source: Rat Genome Database Pathway Ontology annotations
Evidence codes: ISO sequence orthology; TAS traceable author statement

The oxidative (linear) phase of the pentose phosphate pathway involves the oxidation and decarboxylation of glucose-6-phosphate to produce the 5 carbon sugar ribulose-5-phosphate with the generation of NADPH.

Genes annotated directly (3):
- G6PD (glucose-6-phosphate dehydrogenase): TAS PMID:15466941
- PGLS (6-phosphogluconolactonase): ISO PMID:971315
- PGD (phosphogluconate dehydrogenase): TAS PMID:15466941

Identifier: PW:0000573
Parent terms: is a glucose oxidation pathway; part of pentose phosphate pathway
